Organism: Saccharomyces cerevisiae S288C
Source: Gene Ontology annotations
Aspect: biological process
Evidence codes: IBA biological aspect of ancestor; IEA electronic annotation

Genes annotated directly (2):
- ICE2 (Ice2p): involved in, IBA
- NTE1 (lysophospholipase): involved in, IEA

Further genes annotated to more specific terms (138):
- GPI2 (phosphatidylinositol N-acetylglucosaminyltransferase)
- INP53 (phosphatidylinositol-3-/phosphoinositide 5-phosphatase INP53)
- SMP3 (glycosylphosphatidylinositol-alpha 1,2 mannosyltransferase)
- CKI1 (bifunctional choline kinase/ethanolamine kinase CKI1)
- YKR070W (uncharacterized protein)
- TGL3 (bifunctional triglyceride lipase/lysophosphatidylethanolamine acyltransferase)
- VPS30 (beclin 1)
- GPI18 (GPI-anchor transamidase GPI18)
- GPT2 (bifunctional glycerol-3-phosphate/glycerone-phosphate O-acyltransferase GPT2)
- TGL4 (triacylglycerol lipase)
- ALE1 (lysophospholipid acyltransferase)
- GAA1 (GPI-anchor transamidase subunit GAA1)
- ATG18 (phosphoinositide binding protein ATG18)
- PAH1 (phosphatidate phosphatase PAH1)
- CSG2 (mannosylinositol phosphorylceramide synthase regulatory subunit)
- AUR1 (inositol phosphorylceramide synthase)
- GPI19 (phosphatidylinositol N-acetylglucosaminyltransferase GPI19)
- EKI1 (bifunctional choline kinase/ethanolamine kinase EKI1)
- DPP1 (bifunctional diacylglycerol diphosphate phosphatase/phosphatidate phosphatase)
- GPI10 (putative glycosylphosphatidylinositol-alpha 1,2 mannosyltransferase)
- CHO2 (phosphatidylethanolamine N-methyltransferase)
- GPI17 (GPI-anchor transamidase GPI17)
- AFT2 (Aft2p)
- ATG15 (triglyceride lipase ATG15)
- MGL2 (putative carboxylic ester hydrolase)
- CLD1 (carboxylic ester hydrolase)
- GPI1 (phosphatidylinositol N-acetylglucosaminyltransferase)
- GEP4 (phosphatidylglycerophosphatase)
- TAZ1 (lysophosphatidylcholine acyltransferase)
- FAB1 (1-phosphatidylinositol-3-phosphate 5-kinase)
- VPS34 (phosphatidylinositol 3-kinase VPS34)
- DDL1 (putative carboxylic ester hydrolase)
- PGA1 (Pga1p)
- PBN1 (Pbn1p)
- EPT1 (bifunctional diacylglycerol cholinephosphotransferase/ethanolaminephosphotransferase)
- ALE2 (Ale2p)
- TED1 (Ted1p)
- CPT1 (diacylglycerol cholinephosphotransferase)
- GUP2 (putative O-acyltransferase)
- TGL2 (triglyceride lipase)
- VAC7 (Vac7p)
- GPC1 (glycerophosphocholine acyltransferase)
- FMP30 (N-acetylphosphatidylethanolamine-hydrolyzing phospholipase D)
- KCS1 (inositol polyphosphate kinase KCS1)
- ICT1 (lysophosphatidic acid acyltransferase ICT1)
- SAH1 (adenosylhomocysteinase)
- IPT1 (inositolphosphotransferase)
- PSD1 (phosphatidylserine decarboxylase 1)
- SPT14 (phosphatidylinositol N-acetylglucosaminyltransferase SPT14)
- CSH1 (mannosylinositol phosphorylceramide synthase catalytic subunit CSH1)
- DGK1 (diacylglycerol kinase)
- SPO14 (phospholipase D)
- YPK1 (serine/threonine protein kinase YPK1)
- CHO1 (CDP-diacylglycerol-serine O-phosphatidyltransferase)
- CSF1 (Csf1p)
- KAP95 (karyopherin beta)
- GPI12 (N-acetylglucosaminylphosphatidylinositol deacetylase)
- DGA1 (diacylglycerol O-acyltransferase)
- STT4 (1-phosphatidylinositol 4-kinase STT4)
- YPR147C (bifunctional triacylglycerol lipase/ester hydrolase)
- INM1 (inositol monophosphate 1-phosphatase INM1)
- PDR17 (phosphatidylinositol transporter)
- SUR1 (mannosylinositol phosphorylceramide synthase catalytic subunit SUR1)
- SAC1 (phosphatidylinositol-3-phosphatase SAC1)
- GUP1 (O-acyltransferase)
- SCT1 (bifunctional glycerol-3-phosphate/glycerone-phosphate O-acyltransferase SCT1)
- DPM1 (dolichyl-phosphate beta-D-mannosyltransferase)
- YJU3 (acylglycerol lipase)
- CMR2 (Cmr2p)
- UPS1 (Ups1p)
- CWH43 (Cwh43p)
- ECT1 (ethanolamine-phosphate cytidylyltransferase)
- PEX30 (peroxisome biogenesis protein)
- LSB6 (1-phosphatidylinositol 4-kinase LSB6)
- GPI8 (GPI-anchor transamidase)
- INP52 (phosphatidylinositol-3-/phosphoinositide 5-phosphatase INP52)
- LAS21 (mannose-ethanolamine phosphotransferase LAS21)
- CRD1 (cardiolipin synthase)
- ERI1 (Eri1p)
- CMD1 (calmodulin)
- MLG1 (putative acyltransferase)
- PCT1 (choline-phosphate cytidylyltransferase)
- ARV1 (sterol homeostasis protein ARV1)
- TGL5 (triacylglycerol lipase)
- MUM3 (Mum3p)
- VPS15 (ubiquitin-binding serine/threonine protein kinase VPS15)
- PGS1 (CDP-diacylglycerol--glycerol-3-phosphate 3-phosphatidyltransferase)
- CST26 (putative acyltransferase)
- CDC1 (putative lipid phosphatase CDC1)
- YMR1 (phosphatidylinositol-3-phosphatase YMR1)
- GPI13 (mannose-ethanolamine phosphotransferase GPI13)
- PIS1 (CDP-diacylglycerol--inositol 3-phosphatidyltransferase)
- GUT1 (glycerol kinase)
- OPI3 (bifunctional phosphatidyl-N-methylethanolamine N-methyltransferase/phosphatidyl-N-dimethylethanolamine N-methyltransferase)
- MCD4 (mannose-ethanolamine phosphotransferase MCD4)
- SPO1 (putative carboxylic ester hydrolase)
- GPI11 (mannose-ethanolamine phosphotransferase GPI11)
- LPP1 (phosphatidate phosphatase LPP1)
- BST1 (Bst1p)
- MET22 (3'(2'),5'-bisphosphate nucleotidase)
- LPX1 (triglyceride lipase)
- PLB1 (lysophospholipase)
- ATG38 (Atg38p)
- PLB2 (lysophospholipase)
- VAC14 (Vac14p)
- PLB3 (lysophospholipase)
- ECM18 (alpha/beta hydrolase family protein)
- LDH1 (triacylglycerol lipase)
- SEC14 (phosphatidylinositol/phosphatidylcholine transfer protein SEC14)
- GPI16 (GPI-anchor transamidase subunit GPI16)
- CDS1 (phosphatidate cytidylyltransferase)
- AYR1 (acylglycerone-phosphate reductase)
- MSS4 (1-phosphatidylinositol-4-phosphate 5-kinase)
- GPI14 (glycosylphosphatidylinositol-alpha 1,4 mannosyltransferase I)
- SLC1 (1-acylglycerol-3-phosphate O-acyltransferase SLC1)
- GPI15 (phosphatidylinositol N-acetylglucosaminyltransferase GPI15)
- INP51 (phosphoinositide 5-phosphatase INP51)
- GAB1 (GPI-anchor transamidase subunit GAB1)
- SFH5 (Sfh5p)
- VPS38 (Vps38p)
- INP54 (phosphoinositide 5-phosphatase INP54)
- PGC1 (phosphatidylglycerol phospholipase)
- GPD1 (glycerol-3-phosphate dehydrogenase (NAD(+)) GPD1)
- CSR1 (Csr1p)
- UPS2 (Ups2p)
- ATG14 (Atg14p)
- TAM41 (putative phosphatidate cytidylyltransferase)
- AFT1 (DNA-binding transcription factor AFT1)
- GWT1 (glucosaminyl-phosphotidylinositol O-acyltransferase)
- PIK1 (1-phosphatidylinositol 4-kinase)
- GDE1 (glycerophosphocholine phosphodiesterase)
- LRO1 (phospholipid:diacylglycerol acyltransferase)
- INM2 (inositol monophosphate 1-phosphatase INM2)
- PER1 (Per1p)
- PSD2 (phosphatidylserine decarboxylase 2)
- GPD2 (glycerol-3-phosphate dehydrogenase (NAD(+)) GPD2)
- FIG4 (phosphatidylinositol-3,5-bisphosphate 5-phosphatase)
- ARG82 (inositol polyphosphate multikinase)

GO term: glycerolipid metabolic process
The chemical reactions and pathways involving glycerolipids, any lipid with a glycerol backbone. Diacylglycerol and phosphatidate are key lipid intermediates of glycerolipid biosynthesis.
Identifier: GO:0046486
Synonyms: glycerolipid metabolism
Parent terms: is a lipid metabolic process
Child terms with annotated genes: acylglycerol metabolic process (22); glycerophospholipid metabolic process (123); glycerolipid biosynthetic process (92); glycerolipid catabolic process (17)
